Organism: Homo sapiens
Source: Harmonizome dataset Pathway Commons Protein-Protein Interactions
Set type: interacting protein
Association: protein-protein associations from low-throughput or high-throughput protein-protein interaction data
Measurement: association by data aggregation

Genes (18):
BLOC1S2, CEP70, DNAJC19, DNMT3B, EIF3C, FEZ1, FXN, GH1, GPM6A, HSCB, HSPD1, MRFAP1, NRF1, PGRMC1, PMPCA, PMPCB, TIMM17A, UBC

Gene list: PAM16
presequence translocase-associated motor 16 homolog (S. cerevisiae).  (NCBI Entrez Gene Database, 51025)
Link: http://www.ncbi.nlm.nih.gov/gene/51025
